Organism: Homo sapiens
Source: Enrichr library Rare Diseases AutoRIF Gene Lists
Set type: genes associated with a disease
Resource: https://amp.pharm.mssm.edu/geneshot/

Genes (17):
EPB42, BCR, CA2, EPB41L1, ANK1, SPTB, GATA1, EPB41L2, EPB41, SPTBN1, CD59, HP, SLC4A1, AGT, CREBBP, SPTA1, CD47

Gene set: Pyropoikilocytosis hereditary
